Organism: Homo sapiens
Source: Harmonizome dataset Heiser et al., PNAS, 2011 Cell Line Gene Expression Profiles (part 2 of 2)
Set type: cell line
Association: gene-cell line associations by differential expression of gene across cell lines
Measurement: gene expression by microarray

High expression, continued:
ECM2 RBBP8 BTC ZNF12 FBXO31 MED28 BDH1 ACTN1 CLP1 DHX9 ANKRD13A DEFB116 PEA15 ATAD3C RAB7A DND1 LRRC42 IRAK1BP1 APOL6 ROR1 GDAP1 CRKL TMEM50A PGA3 ATP6V1C1
DDX28 PHLDA1 RBBP4 UHRF2 JUNB GOPC TRAF3 SMARCC1 CCDC144A OR2AG1 GK5 SIVA1 MTHFSD KRTAP4-7 KLHL5 SEC31A MCM8 SEMA4D MRPL19 XKR7 FMNL2 KCNMB3 CHMP1A CASP8AP2 SET
LEAP2 ANKRD11 ANXA3 PTK7 OR1Q1 PLK2 SRRM1 PCNP ZNF594 CDCP1 NKX3-1 SLC39A10 RAB40A KRTAP10-2 FOXM1 WDR47 CD2AP SYDE2 KCNS3 ABCC5 IDH3B WDR74 RHOBTB3 NRL OTOP2
SS18 POP1 PHLDA3 H6PD TAF12 PALB2 FYRD1 KRTAP10-4 CYP20A1 ITPR3 KIF13A POLA2 SURF2 ADCY7 RPL31 CTDSPL TUBA3E U2AF1 SAMD9 ZNF628 TBCEL ZNF276 OR2AP1 TEKT4 DLEU2L
DELE1 MAP1LC3B MYH16 CHD8 ADAD1 SMOX PPP3CA BMP4 ZDHHC4 PABIR1 BCL11B ERCC2 NDUFS1 TXNL4B TCF7L1 TDRD3 SGO2 MTIF2 NFRKB CNN3 ACYP2 TERF2 CDC50A HDAC3 EIF5B
AATF DERA ATAD3B KNL1 PAPOLG RALBP1 RELT FAU RBX1 CAV2 THAP11 SENP6 SKIL NTN4 OR5H6 SPA17 EXOSC5 CEACAM16 TCTA JAG1 COMMD7 SSBP1 ITPK1 AGPS PLA2G1B
NUP210 ENO1 FBXO9 ACBD6 IQSEC3 LCN1 NDOR1 LMLN ZNF148 HMGB1 HOOK1 CPNE1 TNFRSF12A PRAMEF6 EDAR IL18BP FRRS1 SLTM LAMC3 CPNE2 FNTA SLC35A3 FANCA TSPY1 EIF3E
ANXA1 RBM42

Low expression (1535):
SHLD2, GLUD2, GLUD1, E2F8, MRPS11, POLG, SPACA4, ANKZF1, MARCHF10, PRTN3, MRPL46, WDR73, RGMB, TM2D3, CHD1L, ZNF397, C7, LRCH2, RCBTB1, OR8S1, SEC24C, VPS36, TAS2R40, DNASE1L1, WDR7,
CTDP1, OR52E5, GPR34, GDI1, LDB1, CBLB, KLHL25, KIAA1328, RGS13, AKAP4, MMP12, SGPL1, SNX27, POLI, BMP10, PDC, SMPX, PGR, ANKS4B, VIP, PDE6G, PDE6H, SH2D1A, ZNF236, OR6M1,
GPX4, NAALAD2, GDF6, TSHZ1, IER3IP1, KRT82, SLC17A8, ARNT, FARP2, PIP5K1C, CHSY1, SEPTIN2, PTEN, GUCY2C, NLRC4, PRAF2, PNMA3, PAGE4, PGAM2, HDLBP, ASZ1, USP50, SMPD1, CAPN10, CLIC2,
PAQR8, ENTPD1, GAS2L1, LTBP1, HCK, PIGN, WDR49, ATAD1, A2M, ANGPTL3, PSAP, CNMD, SPAG17, L1TD1, STK25, AP4M1, ATP7B, ITM2A, ZC3H10, RNPEPL1, IRF7, EIF4EBP2, PIK3C3, IFT54, CSK,
PI4KB, SYT9, ARSF, NPVF, FGF3, GML, GARIN3, DKK4, OR4D5, ITPRID1, CFP, ANKMY1, BTBD1, SLC26A1, RPGR, KRT20, CTNNA3, POGZ, TRPC5, CRYZL1, SMAD2, CLEC4D, PPP1R7, TEKT5, PRDM15,
LMO2, RFX4, AICDA, MINPP1, SGCD, EFHB, CYP1A2, LDOC1, DDX25, PRPF40B, IL21, MYL7, RSAD1, SLCO6A1, RXFP4, SEC11A, SEC23IP, USH1C, PPEF1, ILKAP, ATOH7, MSR1, KIFBP, SERPIND1, NEK3,
GIPC3, PASK, CNDP2, CLIP3, ADAMTS20, SLC22A8, IFNA2, SOX12, GALK1, C4BPA, SYNPO2L, IL4I1, CIB3, MAGEB18, PAWR, PIAS3, CA14, OR4C11, ELSPBP1, APBB1IP, TRIM63, IDS, KCNJ16, DCX, CALR3,
CFAP100, NEUROD2, EFCAB3, HOXB4, NLGN3, ELOA2, KLF12, ULK3, ASB1, GPR20, MEX3C, TYR, LCE1F, SLC30A8, EDA, HRH3, HS1BP3, ZSCAN2, ZNF560, SLC8A3, CALN1, ARHGAP15, HDHD2, RNF41, DOK2,
OR5B12, GPC2, IDH3G, VPS72, SP7, TMEM132E, PLXNB3, GSG1, LMBR1L, SLITRK1, POLM, FGL2, ZNF597, PPFIA2, ABCA6, TMEM50B, BCL9, RHOBTB1, ADD1, SLCO1C1, SOX6, SOX10, TCP10L, TMEM176A, SLC5A12,
TRIM4, IGHM, TMIGD2, OR1J1, SLC17A7, CDX1, RUFY2, ZNF660, AZI2, DRP2, ZCCHC2, CD226, KCNH5, CIMAP1A, IDE, SLC12A5, LRRC45, DBH, SETDB1, MEPE, TCTN3, CD99L2, CXXC1, GP2, OTOR,
SLC6A13, B9D2, RUNDC3A, POU1F1, FANCI, VPS4B, FECH, ABHD2, STK33, TMEM74, LYSMD1, PYY2, TBC1D8B, SLC2A7, HVCN1, PLXDC1, KRT40, CACNB3, GBF1, CBLN2, NIBAN3, GRM3, HCN1, CCDC38, TXNL4A,
CDH20, LIPC, PABPC5, UCN3, PRM1, DEUP1, OR4N5, RAC3, PRM3, MAEL, P4HA1, NDUFA10, OR52E2, POLR3A, DDX53, ZNF474, CCL7, HIF3A, ESRRG, CACNG3, HAGHL, PTPRD, RGS11, AKAP13, KLB,
CCL21, KCNJ10, CYP19A1, UBL4A, SLC7A14, WNT1, MBD1, HDAC4, SLC39A6, DNAH9, PDCL2, NLRP7, GRIK2, FASN, SNAP25, PTH2R, ZNF592, KCNT2, TDRD1, GRP, MEGF10, TEX13B, PLA2G6, KLKB1, GABRB2,
CACNG5, ADNP2, ZSCAN10, PRKG2, HIC1, OR51B6, OR52N1, VASH2, CCDC125, ZDHHC17, ENPP3, SLC1A1, CUBN, DNAH7, IGLV4-3, CACNA1F, KLF2, NRAP, TRIM68, DGKD, DNAI1, SORCS3, PENK, ART5, FABP4,
RAB39B, TMEM135, TMUB1, IGSF21, OSTN, KLK12, DYM, SAGE1, KCNH4, RPL10L, USP54, PPP3CB, HCN4, TMEM120A, IL25, SUFU, ITLN1, NKX6-3, CTSK, CETN2, CST7, SERGEF, KRT39, GP5, SAMD7,
MYO1H, ATP9B, OR2A12, CTDSP1, HMG20B, RIBC1, A4GNT, TNKS2, CD8A, MPZ, PER2, ISLR2, SACK1C, FAM124A, ZAP70, EPX, LRRC17, CDC42SE1, CRYBA4, TBC1D21, CBX8, ULK1, ARL3, PELI3, ATP4A,
FMO5, GLRA2, SAMD8, SIGLEC12, SERPINA5, TEKTL1, GRIA3, ZP2, OPN1SW, STK11IP, GADL1, ROM1, GPR83, NXF3, PCDHA1, CD5, HECTD2, HABP2, NKX3-2, UBE2F, MYO3A, DNAH10, STAB2, SLC25A30, CALCRL,
OR10H3, APOB, WIF1, PPP1R3B, HEMGN, MYO1F, PNLIP, LCN9, ATP5F1A, MS4A6A, SLC22A16, CST8, PDE6C, FAM120B, POLN, SH2D4B, TRPM2, UEVLD, MAN1A1, SAMD14, ZMAT5, CSNK1A1L, CHL1, SCRT2, DET1,
ZNF24, ACAA1, CXCR3, DPT, PKIA, IL31RA, NPY1R, EYA1, LRRIQ1, RUNDC3B, KRTAP19-3, CALCR, ARHGAP6, FAM78A, OAZ3, PGM2L1, KLRD1, MGRN1, NFATC4, ARMC3, CCDC78, DEFB127, ELP2, ABCC13, GSTA3,
CRYGN, PRL, HPS6, SLC2A13, TCP11L1, ZDHHC16, PIAS2, GPRC6A, OTUD7B, SEC14L3, FOXA3, SOX5, MED4, CTNNA2, SLC6A15, TRAM1L1, TSPOAP1, ADAMTS4, ATG9A, PLXNA3, ZNF540, SNIP1, TPH1, RAB36, CKAP4,
ZNF746, SCAPER, ITGAL, OR5L2, PEX19, SGCZ, CTCFL, MED16, MFAP4, OTP, MDGA2, GATA4, LRP2, BTNL3, POU3F4, LOXHD1, SYNE1, DCLK1, F9, CTLA4, VCF2, FOXP3, RHBDD1, IRAG2, TFDP3,
CD79B, DNAJB13, MYOD1, MEFV, CPXM1, HGFAC, TM9SF3, CACNA2D4, ABRA, RUSC1, PNLIPRP1, MRPL54, BOLL, KIAA0319L, NPAS3, TMEM270, TMEM174, BANK1, MCF2, CRTAM, UBE2D1, OR52K2, HS6ST3, KCNMB2, SHOC2,
ACOT12, NEB, CFD, UBASH3A, MYH11, SMAD7, EML3, PAPSS2, PURG, NFIC, TAL2, MMRN2, TEX15, TNIP2, CRAT, LRRC4C, MRAP, FEM1C, DNAI2, DPF3, KRTAP19-4, SOST, CLPS, OR10A7, CFAP92,
VGF, UCN2, PROK1, HDX, DOCK4, THRA, DAOA, MRPL43, AIF1, PEX11B, F2, CACNA1G, VCAM1, CALML3, TMC3, GCHFR, MEOX2, VEZT, SLC5A11, COMTD1, RAB4B, FOXR1, XCR1, BLK, COQ8B,
DNAH8, APH1A, TEKT1, DLEC1, MINDY1, STK36, GPR139, AFF2, DNAJB9, RDH16, SPINK7, FGG, RIT2, SCARA5, ABCB8, MOGAT1, MOGAT3, HPN, NUP210L, MYT1L, COPB1, SCGB3A2, DPP10, ARHGAP4, WFDC13,
LCP2, PPY, TARS3, CBLN4, LRP1B, NME3, NARS1, OR2AT4, OR5AK2, CD164L2, TAAR5, TMEM88, SCN4A, F8, UMODL1, TNIP3, IL2RB, SETDB2, PFKFB4, IFNA4, F13B, RBPJL, SGCA, MMP11, PYGM,
PID1, HOXD13, CYP46A1, EPB41L3, OR2D2, GRIA2, EDIL3, SMPDL3A, NLRP14, CRHBP, FBXO24, SIX6, KCNG4, TPH2, ZNF337, SRD5A2, FGF6, GFI1B, APOBEC1, SARDH, ACTR1A, ZNF271P, STBD1, AP3M1, ENPP1,
KALRN, SLC24A5, ALDH18A1, MMS19, GPD1, INPP5F, NXPH2, TMPRSS9, KCNH8, P2RX1, CPNE9, POMT2, GGN, OXSM, TESC, ASCL1, TMEM168, CSTF2T, TBK1, ITGA8, OR9G4, PRDM14, GPC5, MYOM2, TSPYL6,
SPZ1, CAMTA2, IL16, SNCB, BICRA, UTS2, CST3, HSD11B1L, PLEKHJ1, SEC31B, SLC4A1, RNF175, DNTT, GIMAP1, DIP2A, PHF21B, ZNF521, TMEM95, ARSA, WBP2, GJB7, PLVAP, PTGR3, PCDH15, LIG3,
BNIPL, CACNA1I, RAB3C, PDE1B, GALNT9, PDZD4, CD163, DES, BTRC, FNDC3A, CYB561D2, KIRREL2, PPCDC, LRRC28, CLDN18, OR5M9, NID2, CST2, CGA, ALCAM, PBXIP1, ARMCX2, GRIN2C, KLHDC9, HDC,
LRCH1, CTR9, KLK15, ZNF804B, OCA2, MASP2, CLIC6, CPO, RORB, OR1L1, HTR7, PRPH, ITIH4, LCOR, MKRN3, ADGRG5, CMA1, SCLY, JAM2, TRPC6, EVX1, FAM50A, CD244, SLCO2B1, SH3BP4,
WDR72, OR10Z1, CFHR2, CCDC57, PIWIL3, ADGRB3, APOH, MAGED2, MXI1, KLHL17, TSNAXIP1, RETREG2, FSIP1, EPYC, CLEC12A, LHX3, KCNJ2, TRPV2, RASGEF1C, CNNM2, FBH1, XYLT2, SLC25A28, CASC2, RAG2,
TBX2, OR5AU1, KCNA2, CNTNAP4, GATAD2B, LRRC56, IGHD, CDH8, DIXDC1, CFH, ZNF398, NDUFA1, KCNQ3, SLCO4C1, MATK, ALG12, ZBTB16, CIAO3, INTS6, SLC5A4, LMO3, ARMCX5, DEFA5, CDYL, SEMA3G,
HOXD4, MTM1, TMEM47, BTBD9, SLC35E3, STAT2, DAO, RSPO2, SCN10A, ZNF804A, ZNF513, TTC16, CRP, CCDC27, DNAI4, VSTM2A, TRPC4, ACAN, PFKL, CAMK1, POU6F2, SEPTIN4, OR51A4, CLK3, OR6F1,
NAGS, DGKI, CD300LF, APH1B, CPEB3, GRM1, GNB3, TMEM176B, PCDH9, BOLA1, KCTD4, CFAP52, WASHC4, TRHDE, MPG, PRKN, SLC39A5, CRYBB1, ZNF57, TAF10, RCOR2, PRRX1, CLGN, SPAG6, GIMAP5,
NLRP4, SLC12A3, PDZRN4, CHAT, MLPH, LAMB4, LZTS2, LIN7A, KBTBD4, GJB1, ASTN1, TRPM5, CABP7, RNF212, GGA1, GPR162, MAPK15, MYOZ3, LSP1, ELAPOR2, ST8SIA1, RELCH, LYPD4, SLC35E2A, CYP17A1,
NKG7, COPS9, ICOS, FOXO4, NLRP13, SRGN, SLC25A16, SLC4A10, MAGEB1, TMEM175, CCL1, SFTPB, GNA13, NELL2, FGFBP3, TIPE1, P2RX2, IPO7, PDE4C, GRID2, MYBPC1, STK32B, PAX3, KBTBD3, WFDC9,
GAK, ATG4A, DLGAP2, CD48, MBD2, MMP17, RHOBTB2, CRADD, CDADC1, PTCRA, TCF12, PKNOX1, ITGA9, ST6GAL2, VMO1, ARL11, TIE1, SCGB2A1, HNF4G, COL10A1, CHCHD1, SNX16, ACSL6, MYH13, HAL,
G3BP2, BIRC8, MVK, PHOSPHO1, WDR44, NKAP, FLOT1, MRPL23, TNNI2, GRK7, IFNA10, MAGI2, OMG, VSIG2, GFAP, TEX11, ANGPTL5, ATG16L1, COLEC12, KBTBD7, NUCB2, CDKN1C, ZMAT4, MMP20, F10,
DUSP13B, G6PD, HORMAD2, MAML3, ZSCAN1, CRMP1, CA7, TRPC7, HPGD, BEST1, MS4A7, BCL3, PAX2, MYO15A, MAGEC2, GLI1, FSHR, OPRPN, LZTS1, ABCB4, FNTB, ADAM2, PJA2, FOXG1, ANXA7,
TNFRSF18, GUCY2D, CTTNBP2, CAPN3, CNGA2, SLC16A9, TP53, CAPS2, ZNF687, UGT3A1, FRAT2, CFHR3, TCF7L2, MYOM1, ELAVL4, DAZAP2, RGS12, RAB26, OSBPL5, GNS, DTWD2, CEND1, PKNOX2, OR51L1, TCL1A,
NTSR1, ZNF786, BRSK1, GPR146, DCC, TPP1, PTGDR, SLC7A9, SEMA6C, SLC37A3, GPR32, ZNF546, ACTN2, CDK5R1, ADIPOQ, IL17D, TMEM130, CLUL1, IGSF1, ZNF624, HMCN1, NLGN1, SOX11, RAB3A, COX15,
ANKS1B, TRIM36, NDUFB8, DNASE2B, ZBP1, UROC1, CERKL, AAMP, GALR3, TARS2, TRO, TULP1, NEFM, FMR1, NDST4, F5, PLAAT5, SSR4, ANK2, GFRA2, CNIH2, SRPX, SIRT1, CDH4, R3HDML,
PACRG, SUCNR1, GRM8, CARD14, CREB3L2, SPATA18, TTC29, XKR6, REEP3, APOBEC2, CNGB1, TRIM3, GPR132, TP53INP2, INS, COG6, TUSC1, EGFLAM, AOAH, PHOX2B, GNGT1, PKD1L1, CRYZ, GNG8, NPFF,
LILRA5, MARCHF5, CASKIN2, RDH8, PAGE5, PTPN7, ZNF711, CRISP2, CD96, RAPSN, RETN, MADD, DLGAP4, CA10, OGA, CNBD1, LMAN1, TRAT1, WIPI1, TCP11L2, USHBP1, UGT8, DNAAF11, STK16, ABCB9,
CNTD1, GRK4, BAIAP3, PTF1A, MRPL27, PMCH, KCNS2, TSPAN14, SOHLH2, KPNA3, GOLPH3L, ATF7, ZNF672, FSD1, SIRT6, GLT6D1, APOL4, IL10, MTTP, ITIH3, ABCD2, PRDM4, ZEB1, CCL2, LRTM1,
CUEDC2, OLIG1, WDFY2, CLEC4E, TRAF7, TMEM187, AEBP1, CNR1, CHRNA2, UBQLNL, ESD, NOVA1, PTPRO, DRC5, TIMD4, FGF13, ARHGAP17, RFX3, MMP3, EIF4EBP1, HK3, PLCB1, BMF, SALL3, HTR1B,
ARL6IP4, NSDHL, ZDHHC1, ST8SIA5, SPAM1, ATP8B3, MOXD1, GABRR1, CCDC88B, CHRNA3, IFT88, CNTN5, LCMT2, PPARGC1A, PIWIL2, MAP3K12, KCTD17, NME4, CD33, DNAJC14, VGLL2, SHTN1, SCAMP1, ADGRD2, RTTN,
RPS24, WIPF1, PRELP, XIRP1, NOVA2, PRF1, PON2, FGFRL1, DNAJB12, ADAM28, SCUBE1, BMAL1, PDGFD, FPGT, GATA1, ZMYND12, RNF152, ZBTB17, CASP7, TCF4, TMEM179, FZD1, AHSG, NXPH3, MAGEC1,
H2BC1, SOX1, ABCB6, COPS8, OR3A3, FOXA2, VPS26C, KIF1A, FAM3D, TAFAZZIN, DLG2, OR4C12, ATP6AP1, IGFL3, GNG13, FAM3A, GRM2, ADAMTS8, IFNW1, MMP21, NEUROG3, ZMIZ1, SAMD11, TMEM94, TSSK3,
AGPAT3, FBXL7, SIRT4, ADGRG4, KLHL32, PAK3, MAP9, KCNE5, SPTLC2, ERLIN2, SP1, NAGLU, PROM1, ARMCX1, TXNL1, CMTM2, TBKBP1, TSPAN7, SLC12A1, MDS2, CACNB4, SERPINA6, MRGPRD, TKTL1, PDGFRB,
TRIM9, CAMKK1, NPAS1, RHOU, RNASE6, TSG101, CARD9, GRIA4, CNTN4, SLC25A13, DYRK1B, NEK5, ABCG4, MOSPD3, KCNH7, SGSM3, POU3F3, ARHGAP24, QPRT, MPI, SLC6A8, NTHL1, EPHA7, DTX1, PDE2A,
GALNT8, PIP, PCDHB6, TRPM6, TSGA10IP, SLC46A2, IFNAR1, PTPRCAP, DOCK11, LYSMD4, UBE2U, BIRC7, CPA6, ARHGAP1, GUCY1A2, KCNN2, COL9A3, BSCL2, CDK3, CCDC81, GRB10, SEMA6D, CCNJ, APPBP2, CYYR1,
MED12, GDPD1, HSD17B1, DYNC2H1, CISH, PTGDS, FAM133A, SPATA7, CACNA1H, RHOB, ACVR2B, COL1A1, MYF5, GRIK4, MYO18B, IL6R, CSDC2, TOM1L1, TXNRD2, OTOF, TMEM9B, ADCY5, CDH7, SPI1, MAPK4,
EHMT1, ELMO1, ANKRD13D, HECTD3, OR52B6, CDH2, EPOR, XRCC5, CFHR5, FBXO40, SNAP23, CPB2, SYTL5, CD52, CCR7, SCGB2A2, ERBB4, ADARB2, THAP8, CPEB2, ESX1, NEK10, CACNA2D1, ABCC8, CA3,
THBD, GPR141, CIDEA, FBN2, RTN1, ACSBG2, AGTR1, INHBC, TRPM1, DNAH3, AQP11, CNDP1, DYNC1I1, MAP3K10, INSIG1, CDH18, AASS, CCDC63, PRDM5, KRT71, NEU1, RSPH3, SLC4A8, RGS9, EIF3A,
ACLY, DTNA, STN1, TSPAN12, PKDREJ, HSPA12B, GRIK3, DCST2, NKX6-2, ZNF541, ALDH2, AMHR2, ADGRE1, MXD4, OR8B4, AMBP, MYO7A, GORASP1, SI, SNX9, HIF1AN, OR6T1, ITPR1, ITSN1, ATF7IP2,
SNAP29, LRRTM3, RARA, NUDT11, OR1C1, SCGB1D4, FAM110B, ACAD10, GALM, VCAN, TIPE2, B3GNT6, COG5, DSEL, PCDH20, PKHD1, ADCY2, PRAME, AFF3, ZNF214, TOM1, TNS2, SLC38A4, ZNF783, STC1,
MMP16, G6PC1, SCAMP3, GMPR, YIPF1, KNG1, HTR2C, GUCA2A, PNMT, CFAP184, NPR3, NAALADL2, MSC, UCP3, CYFIP2, SHC4, TGFB3, ITGA10, HOXC8, LPL, WNT9B, KCNH6, SOD1, RNF185, SYT5,
PZP, KRTAP11-1, STOML3, LDHD, TMEM108, ZNF556, GSC, OR9K2, SCUBE2, NRCAM, GPC6, RPS6KA6, CXCL12, SPTB, STX19, ZNF235, GFRAL, DRC10, ZNF215, SULT1B1, SERPINA10, AR, GHR, SCN1A, KIF2B,
IGFALS, CLN3, ZNF3, VLDLR, SBF2, P2RY12, AP3B2, NRXN3, ARL1, SMARCA1, ADAMTS19, CCDC87, DPY19L3, QRICH2, ITGA4, RENBP, RASL11B, IMPG2, ADGRV1, GSTT1, ATRNL1, MAPT, SMARCD3, NAP1L2, MAP1LC3A,
CA8, PSMB4, CTSO, HSD17B14, SLC44A4, MCTP1, OVCH2, GABRA3, GSTP1, BCAS1

Gene set: HCC1937
